Organism: Homo sapiens
Source: Enrichr library UK Biobank GWAS v1
Set type: genes mapped to variants associated with a trait
Resource: https://www.ukbiobank.ac.uk/tag/gwas/

Genes (156):
ADAMTS18, ADAMTS2, ADAMTS20, ADAMTS3, ADAMTS7, ADAMTS8, ADAMTS9, ADAMTSL4, AKAP13, ALX4, ANGPTL7, ARHGAP32, ARID5B, ARRDC5, ASAP1, BABAM2, BBS9, BICC1, BIN2, BMP7, C22orf23, CABLES1, CATSPERB, CCDC88C, CCND2,
CHEK2, CNTROB, COL4A3, COL5A1, COL6A2, COL8A1, CRYAA, CWC27, DCN, DEFB136, DLC1, EDEM2, EMILIN2, ERG, EXOC3L2, FBN2, FGF9, FLI1, FNDC3B, FRAT2, FRMD4A, FSTL1, FTMT, GALNT6, GHSR,
GLI3, GLIS1, GLIS3, GRB10, HAAO, HDAC11, HMGA2, IFT54, IGF1, IGF2BP1, IGF2BP3, IGFBP5, IMMP1L, INS-IGF2, INSR, INTS11, JUP, KATNA1, KAZALD1, KDM4B, KDM5B, KIF6, L3MBTL3, LCORL, LINC02898,
LINS1, LMX1B, LTBP3, MAEA, MANBA, MINAR2, MLPH, MPDZ, MTOR, MXI1, MXRA7, NCKAP5, NHSL1, NOG, NUCB2, NYAP2, ODF2L, OFCC1, PBX1, PCBP3, PCSK5, PDGFRA, PEX2, PI15, PIEZO2,
PJA2, PKD1L1, PKHD1, PKIA, PLAG1, POU2AF2, PPP2R3A, PRL, PRSS56, PTBP1, RAD51B, RBP3, RFPL4B, RNLS, ROR1, RP1L1, RREB1, RSPO1, RSPO2, RUNX2, SEMA6D, SEPTIN9, SERPINA1, SERPINE3, SH2B3,
SLC1A7, SLC44A4, SMAD6, SMG6, SORL1, SOX2, STAG1, STIMATE-MUSTN1, STON2, STOX2, STXBP6, TCF19, TCF7L1, TENT5A, TGFBR3, THBS4, THSD4, TLL1, TMEM119, TNP1, TTC28, UBE2V2, USP1, USP2, USP24,
VAT1L, VWCE, WNT10A, WNT4, WNT7B, ZBTB46

Gene list: Left 6mm strong meridian 5134 raw
